Set: HP_DECREASED_CIRCULATING_FREE_T4_CONCENTRATION
Species: Homo sapiens
Database: MSigDB 2026.2.Hs, Human Phenotype Ontology
Description: Decreased circulating free T4 concentration. A reduced concentration of free thyroxine (fT4) in the blood circulation. []
Exact source: HP:0033078

Members (11):
- CDK4 (cyclin dependent kinase 4)
- CPE (carboxypeptidase E)
- EEFSEC (eukaryotic elongation factor, selenocysteine-tRNA specific)
- GLI2 (GLI family zinc finger 2)
- IRS4 (insulin receptor substrate 4)
- MADD (MAP kinase activating death domain)
- NKX2-5 (NK2 homeobox 5)
- OTX2 (orthodenticle homeobox 2)
- POU1F1 (POU class 1 homeobox 1)
- TBL1X (transducin beta like 1 X-linked)
- TG (thyroglobulin)
